Gene list: DPP10-AS2
Species: Homo sapiens
Database: Enrichr library lncHUB lncRNA Co-Expression
Set type: genes whose expression correlates most with the named gene across public RNA-seq samples
Resource: https://amp.pharm.mssm.edu/lnchub/

Genes (100):
AADACL2 ADAMTS20 ADAMTS9 AKAP13 ALMS1 ASB18 CCDC144NL CCN4 CD79B CLDN20 CNTN3 COL25A1 DCHS2 DEFB133 DRG2 ELOA2 ELOA3BP ELOA3DP ELOA3P EPHA4 FAM9C FAT3 FAT4 FBXL13 FSCB
FSTL5 H1-4 H2AC14 H2AC15 H2AC17 H2AC21 H2AC7 H2BC11 H2BC13 H2BC14 H2BC15 H2BC17 H2BC18 H2BC4 H2BC7 H3C1 H3C4 H4C1 H4C2 H4C3 H4C5 HMHB1 HOMER1 IGSF10 IL17RD
IL4 KCNAB3 KCTD19 KERA MARCOL MEOX2 MKX MMP16 MPDZ MTRNR2L1 MTRNR2L8 MTX3 ODAD2 OR10D3 OR6A2 OR8B12 OR8B4 OR8B8 OR8D2 PCDH18 PIGL RAD54L2 RBM15 RUNX1T1 SACS
SNTG1 SPATC1 SPMIP7 ST7 TAS2R19 TAS2R20 TAS2R30 TAS2R31 TAS2R39 TAS2R43 TAS2R46 TEX47 TGFB2 TRIM42 TSHZ2 TUBGCP6 USP17L7 USP22 WDR73 WIF1 ZBED4 ZFHX4 ZNF286A ZNF462 ZNF624
